Organism: Saccharomyces cerevisiae S288C
Source: Gene Ontology annotations
Aspect: biological process
Evidence codes: IGI genetic interaction; IMP mutant phenotype; NAS non-traceable author statement

Genes annotated directly (8):
- PMT1 (dolichyl-phosphate-mannose-protein mannosyltransferase PMT1): involved in, IGI with PMT2 PMID:21231968; IGI with HAC1 PMID:21231968; IGI with PMT2 PMID:23704572; IMP PMID:23704572; 1 more
- PMT2 (dolichyl-phosphate-mannose-protein mannosyltransferase PMT2): involved in, IGI with HAC1 PMID:21231968; IGI with PMT1 PMID:21231968; IGI with PMT1 PMID:23704572; IMP PMID:23704572; 1 more
- PMT3 (dolichyl-phosphate-mannose-protein mannosyltransferase PMT3): involved in, NAS PMID:23704572
- PMT4 (dolichyl-phosphate-mannose-protein mannosyltransferase): involved in, IGI with HAC1 PMID:21231968; IGI with PMT1 PMID:21231968; NAS PMID:23704572
- PMT5 (putative dolichyl-phosphate-mannose-protein mannosyltransferase PMT5): involved in, NAS PMID:23704572
- SKN7 (kinase-regulated stress-responsive transcription factor SKN7): involved in, IMP PMID:27373166
- YAP1 (DNA-binding transcription factor YAP1): involved in, IMP PMID:27373166
- YPT1 (Rab family GTPase YPT1): involved in, IMP PMID:22844259

Complexes and other annotated entities (5):
- PMT1-PMT3 dolichyl-phosphate-mannose-protein mannosyltransferase complex: involved in, NAS PMID:23704572
- PMT4 dolichyl-phosphate-mannose-protein mannosyltransferase complex: involved in, NAS PMID:23704572
- PMT1-PMT2 dolichyl-phosphate-mannose-protein mannosyltransferase complex: involved in, NAS PMID:23704572
- PMT5-PMT2 dolichyl-phosphate-mannose-protein mannosyltransferase complex: involved in, NAS PMID:23704572
- PMT5-PMT3 dolichyl-phosphate-mannose-protein mannosyltransferase complex: involved in, NAS PMID:23704572

Further genes annotated to more specific terms (9):
- DCR2 (phosphoprotein phosphatase)
- ISW1 (chromatin-remodeling ATPase ISW1)
- KIN1 (serine/threonine protein kinase KIN1)
- KIN2 (serine/threonine protein kinase KIN2)
- MNL1 (alpha-1,2-mannosidase MNL1)
- PDI1 (protein disulfide isomerase PDI1)
- PTC2 (type 2C protein phosphatase PTC2)
- TIF4631 (translation initiation factor eIF4G)
- VPS35 (retromer subunit VPS35)

GO term: regulation of endoplasmic reticulum unfolded protein response
Any process that modulates the frequency, rate or extent of endoplasmic reticulum unfolded protein response.
Identifier: GO:1900101
Synonyms: regulation of ER unfolded protein response; regulation of erUPR
Parent terms: is a regulation of intracellular signal transduction; is a regulation of response to endoplasmic reticulum stress
Regulates: regulates endoplasmic reticulum unfolded protein response
Child terms with annotated genes: negative regulation of endoplasmic reticulum unfolded protein response (4); positive regulation of endoplasmic reticulum unfolded protein response (5); regulation of IRE1-mediated unfolded protein response (3)
